PD135381
Homo sapiens, Probes & Drugs

Targets (4):
- CTSB (cathepsin B): covalent
- CTSK (cathepsin K): covalent
- CTSL (cathepsin L): covalent
- CTSS (cathepsin S): covalent
